# complex cortical dysplasia with other brain malformations 5

Organism: Saccharomyces cerevisiae S288C
Source: Alliance of Genome Resources disease annotations
Evidence codes: IEA electronic annotation

A complex cortical dysplasia with other brain malformations that has material basis in autosomal dominant inheritance of heterozygous mutation in the tubulin beta 2A class IIa (TUBB2A) gene on chromosome 6p25.

Associated genes (1):
- TUB2 (beta-tubulin): implicated via orthology, IEA based on TUBB2A (Hsa)

Identifier: DOID:0090135
Synonyms: CDCBM5
Parent terms: is a autosomal dominant disease; is a complex cortical dysplasia with other brain malformations
